Transcription factor: Myc (Myc proto-oncogene, bHLH transcription factor)
Species: Mus musculus
Database: TFLink, small-scale evidence

Targets (74):
- Acp5 (acid phosphatase 5, tartrate resistant): chromatin immunoprecipitation assay, inferred by curator [GTRD, TRRUST]; PMID 12211441, 29087512, 27924024
- Bax (BCL2-associated X protein): chromatin immunoprecipitation assay, inferred by curator [GTRD, TRRUST]; PMID 11103792, 29087512, 27924024
- Bcat1 (branched chain aminotransferase 1, cytosolic): chromatin immunoprecipitation assay, inferred by curator [GTRD, TRED, TRRUST]; PMID 17202159, 1340466, 29087512, 27924024
- Bcl2 (B cell leukemia/lymphoma 2): chromatin immunoprecipitation assay, inferred by curator [GTRD, TRRUST]; PMID 11704823, 29087512, 27924024
- Ca1 (carbonic anhydrase 1): inferred by curator [TRRUST]; PMID 22609543, 29087512
- Cad (carbamoyl-phosphate synthetase 2, aspartate transcarbamylase, and dihydroorotase): chromatin immunoprecipitation assay, inferred by curator [GTRD, TRRUST]; PMID 9111322, 27924024, 10567564, 10931841, 29087512
- Cav1 (caveolin 1, caveolae protein): chromatin immunoprecipitation assay, inferred by curator [GTRD, TRRUST]; PMID 27924024, 29087512, 11258956
- Ccnb1 (cyclin B1): chromatin immunoprecipitation assay, inferred by curator [GTRD, TRED, TRRUST]; PMID 17202159, 11983916, 29087512, 27924024
- Ccnd2 (cyclin D2): chromatin immunoprecipitation assay, inferred by curator [GTRD, TRED, TRRUST]; PMID 9339900, 27924024, 10508165, 17202159, 29087512
- Cdc25a (cell division cycle 25A): chromatin immunoprecipitation assay, inferred by curator [GTRD, TRED]; PMID 27924024, 17202159
- Cdca7 (cell division cycle associated 7): chromatin immunoprecipitation assay, inferred by curator [GTRD, TRRUST]; PMID 29087512, 15994933, 27924024
- Cdh1 (cadherin 1): inferred by curator [TRRUST]; PMID 29087512, 18519590
- Cdk4 (cyclin dependent kinase 4): chromatin immunoprecipitation assay, inferred by curator [GTRD, TRED, TRRUST]; PMID 17202159, 27924024, 29087512, 10688915
- Cdkn1a (cyclin dependent kinase inhibitor 1A): chromatin immunoprecipitation assay, inferred by curator [GTRD, TRRUST]; PMID 23804320, 24586582, 29087512, 27924024
- Cdkn2a (cyclin dependent kinase inhibitor 2A): chromatin immunoprecipitation assay, inferred by curator [GTRD, TRRUST]; PMID 11062467, 29087512, 27924024
- Cdkn2b (cyclin dependent kinase inhibitor 2B): chromatin immunoprecipitation assay, inferred by curator [GTRD, TRED, TRRUST]; PMID 24586582, 17202159, 29087512, 27924024
- Cebpd (CCAAT/enhancer binding protein delta): chromatin immunoprecipitation assay, inferred by curator [GTRD, TRRUST]; PMID 20426839, 29087512, 27924024
- Cstb (cystatin B): chromatin immunoprecipitation assay, inferred by curator [GTRD, TRED]; PMID 27924024, 17202159
- Dffb (DNA fragmentation factor, beta subunit): chromatin immunoprecipitation assay, inferred by curator [GTRD, TRED, TRRUST]; PMID 9111322, 27924024, 10567564, 10931841, 17202159, 29087512
- Dkk1 (dickkopf WNT signaling pathway inhibitor 1): chromatin immunoprecipitation assay, inferred by curator [GTRD, TRRUST]; PMID 27924024, 29087512, 17964517
- Dntt (deoxynucleotidyltransferase, terminal): chromatin immunoprecipitation assay, inferred by curator [GTRD, TRED]; PMID 27924024, 17202159
- Eed (embryonic ectoderm development): chromatin immunoprecipitation assay, inferred by curator [GTRD, TRRUST]; PMID 29087512, 27924024, 22184065
- Eif2s1 (eukaryotic translation initiation factor 2, subunit 1 alpha): chromatin immunoprecipitation assay, inferred by curator [GTRD, TRED]; PMID 27924024, 17202159
- Eif4e (eukaryotic translation initiation factor 4E): chromatin immunoprecipitation assay, inferred by curator [GTRD, TRED, TRRUST]; PMID 17202159, 10229202, 29087512, 27924024
- Emp1 (epithelial membrane protein 1): chromatin immunoprecipitation assay, inferred by curator [GTRD, TRED]; PMID 27924024, 17202159
- Eno1 (enolase 1, alpha non-neuron): chromatin immunoprecipitation assay, inferred by curator [GTRD, TRED]; PMID 27924024, 17202159
- Erbb2 (erb-b2 receptor tyrosine kinase 2): chromatin immunoprecipitation assay, inferred by curator [GTRD, TRED]; PMID 27924024, 17202159
- Ezh2 (enhancer of zeste 2 polycomb repressive complex 2 subunit): chromatin immunoprecipitation assay, inferred by curator [GTRD, TRRUST]; PMID 29087512, 27924024, 22184065
- Fasl (Fas ligand): inferred by curator [TRED, TRRUST]; PMID 12707336, 17202159, 29087512
- Gapdh (glyceraldehyde-3-phosphate dehydrogenase): chromatin immunoprecipitation assay, inferred by curator [GTRD, TRED]; PMID 27924024, 17202159
- Hdac2 (histone deacetylase 2): inferred by curator [TRRUST]; PMID 20697349, 29087512
- Hmga1 (high mobility group AT-hook 1): chromatin immunoprecipitation assay, inferred by curator [GTRD, TRED]; PMID 27924024, 17202159
- Hnrnpa1 (heterogeneous nuclear ribonucleoprotein A1): chromatin immunoprecipitation assay, inferred by curator [GTRD, TRRUST]; PMID 29087512, 27924024, 20010808
- Hnrnpa2b1 (heterogeneous nuclear ribonucleoprotein A2/B1): chromatin immunoprecipitation assay, inferred by curator [GTRD, TRRUST]; PMID 29087512, 27924024, 20010808
- Id2 (inhibitor of DNA binding 2): chromatin immunoprecipitation assay, inferred by curator [GTRD, TRED]; PMID 27924024, 17202159
- Irf9 (interferon regulatory factor 9): chromatin immunoprecipitation assay, inferred by curator [GTRD, TRED]; PMID 27924024, 17202159
- Mta1 (metastasis associated 1): chromatin immunoprecipitation assay, inferred by curator [GTRD, TRRUST]; PMID 25153068, 29087512, 27924024
- Mxi1 (MAX interactor 1, dimerization protein): chromatin immunoprecipitation assay, inferred by curator [GTRD, TRRUST]; PMID 14716294, 29087512, 27924024
- Myc (Myc proto-oncogene, bHLH transcription factor): chromatin immunoprecipitation assay, inferred by curator [GTRD, TRRUST]; PMID 14716294, 29087512, 27924024
- Myct1 (myc target 1): chromatin immunoprecipitation assay, inferred by curator [GTRD, TRED]; PMID 27924024, 17202159
- Nbn (nibrin): chromatin immunoprecipitation assay, inferred by curator [GTRD, TRED]; PMID 27924024, 17202159
- Ndrg1 (N-myc downstream regulated gene 1): chromatin immunoprecipitation assay, inferred by curator [GTRD, TRRUST]; PMID 29087512, 10381566, 27924024
- Nfia (nuclear factor I/A): chromatin immunoprecipitation assay, inferred by curator [GTRD, TRRUST]; PMID 8474463, 29087512, 27924024
- Nme1 (NME/NM23 nucleoside diphosphate kinase 1): chromatin immunoprecipitation assay, inferred by curator [GTRD, TRED]; PMID 27924024, 17202159
- Nme2 (NME/NM23 nucleoside diphosphate kinase 2): chromatin immunoprecipitation assay, inferred by curator [GTRD, TRED]; PMID 27924024, 17202159
- Nop56 (NOP56 ribonucleoprotein): chromatin immunoprecipitation assay, inferred by curator [GTRD, TRRUST]; PMID 27924024, 29087512, 24013231
- Npm1 (nucleophosmin 1): chromatin immunoprecipitation assay, inferred by curator [GTRD, TRED]; PMID 27924024, 17202159
- Nras (Nras proto-oncogene, GTPase): chromatin immunoprecipitation assay, inferred by curator [GTRD, TRED]; inferred by curator [TRED]; PMID 27924024, 17202159
- Nrgn (neurogranin): chromatin immunoprecipitation assay, inferred by curator [GTRD, TRRUST]; PMID 29087512, 21068393, 27924024
- Nucleolin (nucleolin multifunctional protein): chromatin immunoprecipitation assay, inferred by curator [GTRD, TRED]; PMID 27924024, 17202159
- Odc1 (ornithine decarboxylase, structural 1): chromatin immunoprecipitation assay, inferred by curator [GTRD, TRED, TRRUST]; PMID 8356088, 7729426, 27924024, 11551968, 17202159, 7478599 and 1 more
- Pax3 (paired box 3): chromatin immunoprecipitation assay, inferred by curator [GTRD, TRED]; PMID 27924024, 17202159
- Pdgfb (platelet derived growth factor subunit B): inferred by curator [TRED]; PMID 17202159
- Pdgfrb (platelet derived growth factor receptor, beta polypeptide): inferred by curator [TRRUST]; PMID 12153142, 29087512
- Pola2 (polymerase (DNA directed), alpha 2): chromatin immunoprecipitation assay, inferred by curator [GTRD, TRED]; PMID 27924024, 17202159
- Prdx3 (peroxiredoxin 3): chromatin immunoprecipitation assay, inferred by curator [GTRD, TRED]; PMID 27924024, 17202159
- Ptma (prothymosin alpha): chromatin immunoprecipitation assay, inferred by curator [GTRD, TRED, TRRUST]; PMID 7729426, 27924024, 17202159, 29087512, 9185588
- Rhoa (ras homolog family member A): chromatin immunoprecipitation assay, inferred by curator [GTRD, TRRUST]; PMID 20383141, 29087512, 27924024
- Rpl3 (ribosomal protein L3): chromatin immunoprecipitation assay, inferred by curator [GTRD, TRED]; PMID 27924024, 17202159
- Shmt1 (serine hydroxymethyltransferase 1 (soluble)): chromatin immunoprecipitation assay, inferred by curator [GTRD, TRED]; PMID 27924024, 17202159
- Slc11a1 (solute carrier family 11 (proton-coupled divalent metal ion transporters), member 1): chromatin immunoprecipitation assay, inferred by curator [GTRD, TRRUST]; PMID 29087512, 27924024, 12840021
- Slc1a2 (solute carrier family 1 (glial high affinity glutamate transporter), member 2): chromatin immunoprecipitation assay, inferred by curator [GTRD, TRRUST]; PMID 24277080, 29087512, 27924024
- Slc1a3 (solute carrier family 1 (glial high affinity glutamate transporter), member 3): chromatin immunoprecipitation assay, inferred by curator [GTRD, TRED]; PMID 27924024, 17202159
- Slc2a1 (solute carrier family 2 (facilitated glucose transporter), member 1): chromatin immunoprecipitation assay, inferred by curator [GTRD, TRED]; PMID 27924024, 17202159
- Snai1 (snail family zinc finger 1): chromatin immunoprecipitation assay, inferred by curator [GTRD, TRRUST]; PMID 18978814, 29087512, 27924024
- Suz12 (SUZ12 polycomb repressive complex 2 subunit): chromatin immunoprecipitation assay, inferred by curator [GTRD, TRRUST]; PMID 29087512, 27924024, 22184065
- Tert (telomerase reverse transcriptase): chromatin immunoprecipitation assay, inferred by curator [GTRD, TRED, TRRUST]; PMID 10022128, 15511642, 11562751, 16880523, 27924024, 17202159 and 1 more
- Tfam (transcription factor A, mitochondrial): chromatin immunoprecipitation assay, inferred by curator [GTRD, TRRUST]; PMID 15988031, 29087512, 27924024
- Timp3 (tissue inhibitor of metalloproteinase 3): chromatin immunoprecipitation assay, inferred by curator [GTRD, TRRUST]; PMID 7642607, 29087512, 27924024
- Trp53 (transformation related protein 53): chromatin immunoprecipitation assay, inferred by curator [GTRD, TRRUST]; PMID 8494784, 19086036, 10348347, 27924024, 29087512
- Trrap (transformation/transcription domain-associated protein): inferred by curator [TRRUST]; PMID 15876353, 29087512
- Wnt4 (WNT family member 4): chromatin immunoprecipitation assay, inferred by curator [GTRD, TRRUST]; PMID 27924024, 29087512, 15964998
- Zbtb17 (zinc finger and BTB domain containing 17): chromatin immunoprecipitation assay, inferred by curator [GTRD, TRRUST]; PMID 27924024, 29087512, 14560010
- Zfp36 (zinc finger protein 36): chromatin immunoprecipitation assay, inferred by curator [GTRD, TRRUST]; PMID 29087512, 22863009, 27924024
